Gene list: CRYM
Species: Homo sapiens
Database: Harmonizome dataset Pathway Commons Protein-Protein Interactions
Description: crystallin, mu. Crystallins are separated into two classes: taxon-specific and ubiquitous. The former class is also called phylogenetically-restricted crystallins. The latter class constitutes the major proteins of vertebrate eye lens and maintains the transparency and refractive index of the lens. This gene encodes a taxon-specific crystallin protein that binds NADPH and has sequence similarity to bacterial ornithine cyclodeaminases. The encoded protein does not perform a structural role in lens tissue, and instead it binds thyroid hormone for possible regulatory or developmental roles. Mutations in this gene have been associated with autosomal dominant non-syndromic deafness. [provided by RefSeq, Sep 2014] (NCBI Entrez Gene Database, 1428)
Link: http://www.ncbi.nlm.nih.gov/gene/1428
Set type: interacting protein
Association: protein-protein associations from low-throughput or high-throughput protein-protein interaction data
Measurement: association by data aggregation

Genes (3):
C7orf25 CDC37 TERF1
